# GOBP_DEOXYRIBONUCLEOSIDE_TRIPHOSPHATE_METABOLIC_PROCESS

Organism: Homo sapiens
Source: MSigDB 2026.2.Hs, GO biological process

deoxyribonucleoside triphosphate metabolic process

Members (13):
- CDADC1 (cytidine and dCMP deaminase domain containing 1)
- CMPK2 (cytidine/uridine monophosphate kinase 2)
- DCTPP1 (dCTP pyrophosphatase 1)
- DTYMK (deoxythymidylate kinase)
- DUT (deoxyuridine triphosphatase)
- GUK1 (guanylate kinase 1)
- ITPA (inosine triphosphatase)
- LINC03106 (long independently transcribed non-coding RNA 3106)
- NME3 (NME/NM23 nucleoside diphosphate kinase 3)
- NUDT15 (nudix hydrolase 15)
- NUDT16 (nudix hydrolase 16)
- SAMHD1 (SAM and HD domain containing deoxynucleoside triphosphate triphosphohydrolase 1)
- TYMS (thymidylate synthetase)

Exact source: GO:0009200
